# Exotropia

Organism: Homo sapiens
Source: Harmonizome dataset DISEASES Text-mining Gene-Disease Association Evidence Scores 2025
Set type: disease
Association: gene-disease associations from automated text-mining of biomedical literature
Measurement: association by text-mining

Genes (235):
PHOX2A, KIF21A, TUBB3, ZC4H2, ROBO3, KCNV2, PHOX2B, COL25A1, FAM50A, FRMD7, TSPAN10, PAX6, CYLC1, XYLT1, CHN1, GPR143, ECEL1, SATL1, PTRH2, OPA3, ABCA4, FGFR2, OTX2, TUBB2B, SALL4,
HPS3, PDE6G, HPS6, PITX2, RPE65, SMAD9, TMEM11, CHD7, FA2H, ASXL3, RPGRIP1, FAM241A, ZGRF1, HPS5, BLOC1S3, PRDM5, CENPVL1, RS1, FBN1, MGST2, CEP290, NYX, MYH13, MECP2, GPR179,
ZNF408, ALMS1, OCA2, FMR1, TSPAN12, NECAP1, FOXC1, PPIAP39, BBS1, TTLL5, NF1, TCTN2, TRIM8, TTLL10, MBD3L4, TMEM64, PRAMEF25, SPATA7, MUSK, AIPL1, CPLANE1, FGFR3, NAA10, LGI2, HESX1,
PRR12, VPREB1, IQCB1, FAM170A, BTD, MYH14, RDH12, AP1AR, CC2D2A, IGF1, ADAMTS10, TRABD2A, NPHP1, WDPCP, LRIT3, TUBA1A, CNGB3, TRPM1, MOG, PRAMEF14, TMEM126A, POMGNT2, SDCCAG8, ADAMTSL2, ALG12,
HPS4, RERE, AHI1, GUCY2D, PRDM13, CACNA1F, HOXB1, CKMT2, CKMT1B, RPGR, MAN2C1, CKB, SIX3, CKM, CDS1, OR4L1, SPG7, SNRPN, TULP1, UBE3A, NR2F2, CRX, MAGEL2, NIPBL, GOLGA8R,
DPAGT1, SHPK, SLITRK2, LOXHD1, ABCB10, NGLY1, C19orf25, APOOL, CDKL5, MRPL41, FAM25C, POF1B, RPGRIP1L, COL19A1, DNPH1, LCA5L, PTCD3, WFS1, PRELID1, TMEM67, EVC2, SACS, DTNBP1, ZNF711, MYH1,
GJA3, PLA2G6, CRYBB1, NF2, IMPDH1, AHDC1, DYNC1H1, GLRA2, AUH, NCOA7, PHF21A, COL2A1, ESX1, GDI1, PCDH12, NDE1, CIB3, RETSAT, PLEKHB2, MBD3L3, RP1L1, CTU2, WDR62, TYR, ZNF665,
SHH, PCDHA1, PAX2, LIMS3, AMTN, ARNT2, ADNP, COQ8A, BBS10, KCTD1, PEX6, ZNF469, ANTXRL, ARV1, PDE6A, KAT6B, PLPPR4, MECR, PDE6C, POMC, SLC24A1, MKRN3, CEP85L, NAA15, SUB1,
GFAP, C11orf91, DMPK, EDN2, CABP4, ADAMTS2, CNGA3, EFNB1, KERA, PRSS56, COL9A1, DACH2, NPLOC4, GJA8, PANK2, RAB3GAP1, TENM3, WNT2, REV3L, ICE1, LRAT, PCDH11X, COL11A2, OR4F17, MFSD8,
FZD4, CELSR3, ZIC2, SLC6A8, GET1, FOXE3, AUTS2, TGFBR2, MAGEB17, TCP11L1
